GO term: fructose 1,6-bisphosphate 1-phosphatase activity
Species: Dictyostelium discoideum
Database: Gene Ontology annotations
Description: Catalysis of the reaction: D-fructose 1,6-bisphosphate + H2O = D-fructose 6-phosphate + phosphate.
Identifier: GO:0042132
Parent terms: is a sugar-phosphatase activity
Aspect: molecular function
Evidence codes: IBA biological aspect of ancestor; IDA direct assay; IEA electronic annotation

Genes annotated directly (1):
- fbp (D-fructose-1,6-bisphosphate 1-phosphohydrolase): enables, IDA PMID:3024983; IDA PMID:4308724; IEA; IBA
